GO term: regulation of immune system process
Species: Xenopus laevis
Database: Gene Ontology annotations
Description: Any process that modulates the frequency, rate, or extent of an immune system process.
Identifier: GO:0002682
Parent terms: is a regulation of biological process
Regulates: regulates immune system process
Child terms with annotated genes: negative regulation of immune system process (28); positive regulation of immune system process (63); regulation of leukocyte migration (2); regulation of leukocyte activation (39); regulation of immune effector process (16); regulation of immune response (88); regulation of hemopoiesis (35)
Aspect: biological process
Evidence codes: IEA electronic annotation

Genes annotated directly: acts upstream of or within, IEA (10):
c5ar1.S, dusp10.L, dnaja3.L, dnaja3.S, rab7b.L, dusp10.S, tlr3.L, c5ar1.L, MGC75872.S, rab7b.S

Further genes annotated to more specific terms (144):
XB5953580.L, sh3rf1.S, traf3.S, ikbke.L, fucol-e.2.S, stk10.S, pithd1.L, sox12.S, cd40.S, fucolectin-e.S, c3.L, abl1.S, brd4.L, fbn1.L, ventx1.L, axl.L, tlr6.L, cd28.S, tlr2.S, brd4.S, XB5899881.L, tlr1.L, vsir.L, myd88.L, hsph1.S,
kmt5b.S, c8g.S, skic8.L, traf3.L, lats2.S, tp53bp1.L, fcn1.S, vsig4.L, pdcd1lg2.L, axl.S, pdcd1lg1.L, ifnl2.L, n4bp1.L, pdcd1l2l.L, pdcd1.L, myo18a.L, foxo3.L, ambra1.S, slc15a4.L, tgfb1.L, qki.L, kit.S, colec11.L, vsir.S, acod1lb.L,
cd274.L, ifnl4.L, notch3.L, xiap.L, zfp36l2.L, ccr2.L, masp2.S, cfb.S, vtcn1.2.L, fbxw7.S, tasl.L, dusp22a.L, tesc.L, tmem178a.S, lats2.L, tlr7.L, qki.S, c2.L, abhd8.L, zfpm1.L, spsb3.L, tasl.S, cd86.S, csk.L, cfb.L,
tifa.S, hsph1.L, bcl6.L, tlr5.L, ets1.S, btn2a2.S, acod1.L, c1s.L, lgr4.S, masp1.S, zfp36l2.S, myd88.S, bcl6.S, fkbp1a.L, samhd1.L, vtcn1.L, kmt5c.L, XB5776174.L, gpatch3.L, klhl6.S, gpr137b.L, tbk1.L, cptp.L, rbm15.S, dusp22.S,
kit.L, otud4.S, pag1.L, ifi35.L, icoslg.S, cblb.S, pag1.S, unc93b1.L, kmt5b.L, ifnl9.L, klhl25.L, fbn1.S, MGC130869.L, sarm1.S, ifnl5.L, cblb.L, traf2.L, prmt1.S, fcn1.L, dusp22.L, mapk8.L, XB5776174.S, sarm1.L, ripk2.S, csf3.S,
zfpm1.S, klhl6.L, rbm15.L, mturn.S, hmces.L, parp1.L, ifnl1.S, fbxw7.L, cd28.L, brcc3.L, ikbke.S, hcst.S, XB5774338.L, csf3.L, prmt1.L, ptx.S, ripk2.L, csnk1a1.L, btn2a2.L
